protein kinase inhibitor activity (GO:0004860)
Rattus norvegicus, miEAA, GO Annotations indirect mature

microRNAs (2):
- rno-miR-221-3p
- rno-miR-222-3p
